microRNA set: regulation of focal adhesion assembly
Species: Homo sapiens
Database: miEAA, miRPathDB GO Biological process mature

microRNAs (25):
- hsa-miR-1-3p
- hsa-miR-124-3p
- hsa-miR-125a-5p
- hsa-miR-126-3p
- hsa-miR-135a-5p
- hsa-miR-144-5p
- hsa-miR-145-5p
- hsa-miR-146a-5p
- hsa-miR-148a-3p
- hsa-miR-152-3p
- hsa-miR-200a-3p
- hsa-miR-200b-3p
- hsa-miR-200c-3p
- hsa-miR-203a-3p
- hsa-miR-205-5p
- hsa-miR-206
- hsa-miR-27a-5p
- hsa-miR-296-5p
- hsa-miR-29a-3p
- hsa-miR-29c-3p
- hsa-miR-31-5p
- hsa-miR-429
- hsa-miR-574-3p
- hsa-miR-638
- hsa-miR-6825-5p
